# neurodevelopmental disorder with hypotonia and characteristic brain abnormalities

Organism: Homo sapiens
Source: GenCC gene-disease validity submissions

Genes (1):
- SLC4A10 (solute carrier family 4 member 10): strong (autosomal recessive, PanelApp Australia) PMID:37459438; moderate (autosomal recessive, G2P) PMID:31130284 PMID:37459438; strong (autosomal recessive, Baylor College of Medicine Research Center) PMID:37459438 PMID:38054405; supportive (autosomal recessive, Orphanet) PMID:37459438

Identifier: MONDO:0958278
